Organism: Mus musculus
Source: PanglaoDB
Organ: Reproductive
Germ layer: Mesoderm

Canonical markers (6):
- Inha (inhibin alpha)
- Amh (anti-Mullerian hormone)
- Foxl2 (forkhead box L2)
- Cyp19a1 (cytochrome P450, family 19, subfamily a, polypeptide 1)
- Mcam (melanoma cell adhesion molecule)
- Fshr (follicle stimulating hormone receptor)

Other markers (12):
Adamts1, Akr1cl, Bok, Fhl1, Gapdh, Hjurp, Hsd17b1, Hsd3b1, Htra1, Kitl, Lox, Tnni3

Cell type: Granulosa cells
